Transcription factor: USP7 (ubiquitin specific peptidase 7) (part 1 of 3)
Species: Homo sapiens
Database: TFLink, small- and large-scale evidence

Targets (8916):
A4GALT, AAAS, AACS, AADAT, AAGAB, AAMDC, AAR2, AARS2, AARSD1, AASDH, ABCA1, ABCA10, ABCA3, ABCA4, ABCA5, ABCA7, ABCB10, ABCB4, ABCB7, ABCB9, ABCC10, ABCC11, ABCC12, ABCC3, ABCC4,
ABCD3, ABCD4, ABCF2, ABCF3, ABCG1, ABCG4, ABHD12, ABHD13, ABHD14A-ACY1, ABHD14B, ABHD16A, ABHD17A, ABHD17B, ABHD18, ABHD2, ABHD5, ABHD6, ABI1, ABI3, ABITRAM, ABL1, ABL2, ABLIM2, ABLIM3, ABR,
ABRAXAS2, ABT1, ABTB1, ABTB3, ACAA2, ACACA, ACACB, ACAD8, ACAD9, ACADM, ACADS, ACADVL, ACAP3, ACAT2, ACBD3, ACBD5, ACBD7, ACE, ACER2, ACER3, ACHE, ACIN1, ACKR3, ACLY, ACO1,
ACO2, ACOT11, ACOT7, ACOT8, ACOX3, ACP6, ACSF2, ACSL3, ACSL4, ACSL6, ACSS1, ACSS2, ACTA2, ACTB, ACTG1, ACTL6B, ACTMAP, ACTN3, ACTN4, ACTR10, ACTR3, ACTR3B, ACTR3C, ACTR6, ACTR8,
ACVR1, ACVR1B, ACVR1C, ACY1, ACYP1, ACYP2, ADA, ADA2, ADAM10, ADAM15, ADAM17, ADAM19, ADAMTS1, ADAMTS10, ADAMTS14, ADAMTS17, ADAMTS18, ADAMTS19, ADAMTS3, ADAMTSL2, ADAMTSL5, ADAP1, ADAP2, ADAR, ADARB1,
ADAT1, ADAT2, ADCK1, ADCK2, ADCK5, ADCY1, ADCY3, ADCY4, ADCY7, ADCYAP1, ADD1, ADD3, ADGB, ADGRA2, ADGRB1, ADGRB2, ADGRB3, ADGRE1, ADGRE3, ADGRF3, ADGRG1, ADGRL1, ADGRV1, ADH5, ADHFE1,
ADI1, ADIPOR2, ADK, ADM2, ADNP, ADNP2, ADORA2A, ADPGK, ADPRHL1, ADPRM, ADPRS, ADRA1B, ADRA2A, ADRA2B, ADRB1, ADRM1, ADSL, ADSS1, ADSS2, ADTRP, AEBP2, AEN, AFAP1L1, AFF1, AFF3,
AFF4, AFG1L, AFG2A, AFG3L2, AFMID, AGA, AGAP1, AGAP2, AGAP3, AGBL2, AGBL3, AGFG1, AGFG2, AGGF1, AGK, AGL, AGO1, AGO2, AGO3, AGO4, AGPAT1, AGPAT4, AGPAT5, AGPS, AGRN,
AGTRAP, AHCTF1, AHCYL2, AHDC1, AHRR, AHSA1, AHSA2P, AIDA, AIF1, AIFM1, AIFM2, AIG1, AIMP1, AIPL1, AIRIM, AJM1, AJUBA, AK2, AK3, AK4, AK6, AKAP1, AKAP11, AKAP13, AKAP17A,
AKAP3, AKAP5, AKAP7, AKAP8L, AKIRIN1, AKNA, AKR1A1, AKR1D1, AKR7A2, AKT1, AKT2, AKT3, AKTIP, ALAD, ALDH18A1, ALDH1A2, ALDH1L1, ALDH2, ALDH3A1, ALDH3A2, ALDH3B1, ALDH3B2, ALDH4A1, ALDH5A1, ALDH6A1,
ALDH7A1, ALDOA, ALG1, ALG10, ALG10B, ALG11, ALG14, ALG2, ALG3, ALG5, ALG8, ALK, ALKBH1, ALKBH2, ALKBH3, ALKBH4, ALKBH5, ALKBH6, ALKBH7, ALKBH8, ALOX12B, ALOX5AP, ALOXE3, ALPK1, ALPL,
ALS2, ALYREF, AMACR, AMBRA1, AMD1, AMDHD2, AMELX, AMFR, AMIGO1, AMIGO2, AMMECR1, AMMECR1L, AMOTL1, AMOTL2, AMPD2, AMPD3, AMPH, AMZ2, ANAPC1, ANAPC11, ANAPC15, ANAPC16, ANAPC2, ANAPC4, ANAPC5,
ANG, ANGEL1, ANGPTL6, ANK2, ANKEF1, ANKFN1, ANKFY1, ANKH, ANKIB1, ANKMY1, ANKRA2, ANKRD11, ANKRD13B, ANKRD16, ANKRD17, ANKRD18A, ANKRD2, ANKRD20A3P, ANKRD20A4P, ANKRD20A8P, ANKRD23, ANKRD24, ANKRD28, ANKRD34A, ANKRD35,
ANKRD36, ANKRD36B, ANKRD36C, ANKRD37, ANKRD39, ANKRD40, ANKRD44, ANKRD45, ANKRD46, ANKRD49, ANKRD52, ANKRD54, ANKRD7, ANKRD9, ANKS1A, ANKS1B, ANKS3, ANKS6, ANLN, ANO10, ANO5, ANO7, ANO8, ANO9, ANP32B,
ANP32E, ANTKMT, ANTXR2, ANXA11, ANXA2, ANXA2R, ANXA3, ANXA5, ANXA6, ANXA9, AOAH, AOPEP, AP1AR, AP1B1, AP1G2, AP1M1, AP1S2, AP1S3, AP2A1, AP2A2, AP2B1, AP2S1, AP3B1, AP3B2, AP3M1,
AP3M2, AP3S1, AP3S2, AP4B1, AP4E1, AP4M1, AP4S1, AP5B1, AP5S1, AP5Z1, APBA2, APBA3, APBB1, APBB2, APC, APC2, APCDD1, APH1A, APH1B, API5, APIP, APLF, APLP1, APMAP, APOBEC3C,
APOBEC3D, APOLD1, APOO, APP, APPBP2, APPL1, APPL2, APRT, APTX, AQP11, AQP3, AQP6, AQP7, AQR, ARAF, ARAP1, ARAP2, ARB2A, ARC, ARCN1, ARF1, ARF5, ARF6, ARFGAP1, ARFGAP3,
ARFIP1, ARFIP2, ARFRP1, ARHGAP1, ARHGAP15, ARHGAP17, ARHGAP22, ARHGAP25, ARHGAP27, ARHGAP30, ARHGAP31, ARHGAP33, ARHGAP4, ARHGAP40, ARHGAP45, ARHGAP5, ARHGAP9, ARHGDIB, ARHGDIG, ARHGEF1, ARHGEF11, ARHGEF12, ARHGEF15, ARHGEF18, ARHGEF19,
ARHGEF2, ARHGEF28, ARHGEF3, ARHGEF37, ARHGEF39, ARHGEF4, ARHGEF40, ARHGEF7, ARHGEF9, ARID1A, ARID1B, ARID2, ARID3A, ARID3B, ARID3C, ARID4A, ARID4B, ARID5A, ARID5B, ARIH1, ARIH2, ARK2C, ARK2N, ARL1, ARL10,
ARL11, ARL13B, ARL14EP, ARL16, ARL2, ARL2-SNX15, ARL3, ARL4A, ARL4D, ARL5A, ARL5C, ARL6, ARL6IP4, ARL6IP5, ARL8B, ARMC10, ARMC12, ARMC2, ARMC3, ARMC6, ARMC7, ARMC8, ARMC9, ARMCX3, ARMCX5,
ARMH1, ARMH3, ARPC1A, ARPC2, ARPC4, ARPC4-TTLL3, ARPC5, ARPP19, ARPP21, ARRB1, ARRB2, ARRDC2, ARRDC3, ARSA, ARSG, ARSK, ARTN, ARVCF, AS3MT, ASAH1, ASAP1, ASAP2, ASB1, ASB13, ASB3,
ASB6, ASB7, ASCC1, ASCC2, ASCC3, ASDURF, ASF1B, ASGR1, ASH1L, ASH2L, ASIC1, ASIC3, ASMTL, ASNS, ASNSD1, ASPDH, ASPH, ASPHD1, ASPHD2, ASPSCR1, ASTL, ASTN2, ATAD2, ATAD2B, ATAD3A,
ATAD3B, ATAD5, ATAT1, ATCAY, ATF2, ATF3, ATF5, ATF7, ATF7-NPFF, ATF7IP, ATF7IP2, ATG101, ATG12, ATG14, ATG16L1, ATG16L2, ATG2A, ATG3, ATG4A, ATG4C, ATG7, ATG9A, ATG9B, ATIC, ATL2,
ATL3, ATM, ATMIN, ATN1, ATOSB, ATOX1, ATP10D, ATP11A, ATP13A1, ATP13A2, ATP13A3, ATP13A4, ATP1A3, ATP1B3, ATP2A1, ATP2A2, ATP2A3, ATP2B1, ATP2B2, ATP2B4, ATP5F1A, ATP5F1B, ATP5IF1, ATP5MC1, ATP5MC2,
ATP5MC3, ATP5ME, ATP5MF, ATP5MF-PTCD1, ATP5MJ, ATP5MK, ATP5PB, ATP5PF, ATP5PO, ATP6AP1, ATP6AP1L, ATP6V0A1, ATP6V0B, ATP6V0C, ATP6V0D1, ATP6V0E1, ATP6V0E2, ATP6V1B2, ATP6V1C1, ATP6V1D, ATP6V1E1, ATP6V1E2, ATP6V1F, ATP6V1G1, ATP6V1G2,
ATP6V1G2-DDX39B, ATP6V1H, ATP7A, ATP7B, ATP8B1, ATP8B2, ATP8B3, ATP9B, ATPAF1, ATPAF2, ATR, ATRAID, ATRIP, ATRN, ATRX, ATXN1, ATXN1L, ATXN2, ATXN2L, ATXN3, ATXN7, ATXN7L1, ATXN7L2, ATXN7L3, ATXN7L3B,
AUH, AUNIP, AUP1, AURKA, AURKAIP1, AURKB, AUTS2, AVPI1, AXDND1, AXIN2, AZI2, AZIN1, AZIN2, B2M, B3GALNT2, B3GNT2, B3GNT5, B4GALNT1, B4GALT1, B4GALT4, B4GALT5, B4GALT6, B4GALT7, B4GAT1, B9D1,
BAALC, BABAM1, BABAM2, BACH1, BACH2, BAD, BAG3, BAG5, BAG6, BAHCC1, BAIAP2, BAIAP3, BAK1, BAMBI, BANF1, BANP, BAP1, BAP18, BARD1, BARHL1, BARHL2, BASP1, BATF, BATF3, BAX,
BAZ1A, BAZ1B, BAZ2A, BAZ2B, BBC3, BBIP1, BBLN, BBOF1, BBS1, BBS10, BBS2, BBS4, BBS5, BBS7, BBS9, BBX, BCAN, BCAP29, BCAR3, BCAS2, BCAS4, BCAT1, BCAT2, BCDIN3D, BCKDHB,
BCKDK, BCL10, BCL2, BCL2L1, BCL2L11, BCL2L13, BCL3, BCL6, BCL6B, BCL7A, BCL7B, BCL9L, BCLAF1, BCORL1, BCR, BCS1L, BDH1, BDH2, BDP1, BEAN1, BECN1, BEGAIN, BEND3, BEND5, BEND6,
BEND7, BEST3, BET1, BEX3, BEX4, BFSP1, BHLHE40, BICD1, BICD2, BICDL1, BICRAL, BID, BIN1, BIN2, BIRC2, BIRC3, BIRC5, BIVM, BKGD, BLM, BLMH, BLOC1S1, BLOC1S2, BLOC1S6, BLTP2,
BLTP3A, BLVRA, BLVRB, BLZF1, BMF, BMI1, BMP1, BMP2, BMP2K, BMP4, BMP8A, BMP8B, BMPR1A, BMPR1B, BMPR2, BMS1, BNC2, BNIP1, BNIP2, BNIP3, BNIP3L, BOC, BOD1L1, BOLA1, BOLA3,
BOP1, BORA, BORCS5, BORCS7, BORCS7-ASMT, BORCS8, BPGM, BPHL, BPNT1, BPNT2, BPTF, BRAF, BRAT1, BRCA1, BRCA2, BRCC3, BRD1, BRD10, BRD2, BRD3, BRD3OS, BRD7, BRD9, BRDT, BRF1,
BRF2, BRI3BP, BRME1, BRMS1, BRMS1L, BROX, BRPF1, BRPF3, BRSK1, BRSK2, BRWD1, BSCL2, BSDC1, BSG, BST1, BSX, BTAF1, BTBD1, BTBD17, BTBD19, BTBD3, BTBD6, BTBD8, BTBD9, BTD,
BTF3L4, BTG2, BTK, BTN2A1, BTN2A2, BTNL9, BTRC, BUB1, BUB3, BUD13, BUD23, BUD31, BYSL, C10orf143, C10orf67, C11orf24, C11orf65, C11orf68, C11orf71, C11orf96, C11orf97, C11orf98, C12orf43, C12orf57, C12orf60,
C12orf76, C14orf119, C14orf39, C14orf93, C15orf40, C15orf61, C15orf62, C16orf46, C16orf95, C17orf100, C17orf113, C17orf67, C17orf75, C18orf21, C18orf54, C19orf12, C19orf25, C19orf38, C19orf44, C19orf47, C19orf53, C19orf73, C19orf81, C1D, C1GALT1C1,
C1GALT1C1L, C1orf105, C1orf122, C1orf159, C1orf174, C1orf198, C1orf53, C1orf56, C1orf74, C1QBP, C1QTNF1, C1QTNF2, C1QTNF6, C1R, C1RL, C2, C20orf203, C20orf96, C21orf58, C21orf91, C22orf23, C22orf39, C22orf46P, C2CD2, C2CD2L,
C2CD4C, C2CD5, C2orf15, C2orf42, C2orf68, C2orf76, C2orf92, C3orf18, C3orf38, C3orf62, C3orf80, C3orf86P, C4orf33, C4orf36, C4orf46, C5AR1, C5orf15, C5orf24, C5orf34, C5orf52, C5orf63, C6orf47, C6orf52, C6orf62, C6orf89,
C7, C8orf33, C8orf44, C8orf58, C8orf76, C8orf82, C8orf88, C9, C9orf43, C9orf72, C9orf78, C9orf85, CA11, CA12, CA13, CA5B, CA8, CAAP1, CAB39, CABIN1, CABLES2, CABP1, CACFD1, CACNA1A, CACNA1C,
CACNA1E, CACNA1H, CACNA2D2, CACNA2D4, CACNB1, CACNB2, CACNB3, CACNB4, CACNG2, CACNG4, CACTIN, CACUL1, CADM2, CADM4, CADPS2, CAGE1, CALB2, CALCA, CALCB, CALCOCO2, CALHM2, CALHM6, CALM1, CALM2, CALM3,
CALR3, CAMK1D, CAMK2D, CAMK2G, CAMK2N1, CAMK2N2, CAMK4, CAMLG, CAMSAP2, CAMSAP3, CAMTA1, CAMTA2, CANT1, CANX, CAP1, CAPG, CAPN1, CAPN10, CAPN14, CAPN5, CAPN7, CAPN8, CAPNS1, CAPRIN1, CAPS2,
CAPZA1, CAPZA2, CAPZB, CARD11, CARD19, CARD8, CARHSP1, CARINH, CARM1, CARMIL1, CARMIL2, CARMIL3, CARNMT1, CARS1, CARS2, CASC3, CASK, CASP10, CASP6, CASP7, CASP8, CASP9, CAST, CASTOR1, CASTOR3P,
CASZ1, CATIP, CATSPERE, CATSPERG, CAV1, CBFA2T3, CBFB, CBL, CBLL1, CBLN2, CBLN3, CBR1, CBX1, CBX2, CBX3, CBX6, CBX7, CBX8, CC2D1A, CC2D1B, CC2D2B, CCDC102A, CCDC102B, CCDC106, CCDC107,
CCDC110, CCDC112, CCDC117, CCDC12, CCDC120, CCDC121, CCDC122, CCDC124, CCDC125, CCDC126, CCDC127, CCDC13, CCDC134, CCDC136, CCDC137, CCDC138, CCDC142, CCDC144A, CCDC146, CCDC149, CCDC150, CCDC157, CCDC163, CCDC170, CCDC171,
CCDC174, CCDC175, CCDC181, CCDC183, CCDC184, CCDC192, CCDC194, CCDC22, CCDC25, CCDC30, CCDC34, CCDC42, CCDC43, CCDC51, CCDC57, CCDC59, CCDC61, CCDC62, CCDC63, CCDC69, CCDC7, CCDC71, CCDC71L, CCDC77, CCDC82,
CCDC83, CCDC85A, CCDC85C, CCDC86, CCDC88A, CCDC88B, CCDC88C, CCDC90B, CCDC91, CCDC93, CCDC97, CCDC9B, CCER1, CCHCR1, CCL25, CCN4, CCNA2, CCNB1, CCNB2, CCNC, CCND3, CCNE1, CCNE2, CCNG2, CCNJ,
CCNJL, CCNL1, CCNL2, CCNP, CCNQ, CCNT1, CCNT2, CCNY, CCNYL1, CCP110, CCPG1, CCR4, CCR5, CCR7, CCSAP, CCSER2, CCT2, CCT6B, CCT7, CCT8, CCZ1, CCZ1B, CD151, CD164, CD200,
CD226, CD24, CD247, CD274, CD2AP, CD300LG, CD320, CD37, CD3G, CD46, CD47, CD48, CD52, CD55, CD58, CD59, CD6, CD7, CD70, CD72, CD79A, CD80, CD81, CD82, CD83,
CD8A, CD96, CD99L2, CDADC1, CDC123, CDC14A, CDC14B, CDC16, CDC20, CDC25C, CDC26, CDC27, CDC37, CDC40, CDC42, CDC42BPA, CDC42BPG, CDC42SE1, CDC42SE2, CDC50A, CDC6, CDC73, CDCA2, CDCA4, CDCA5,
CDCA7, CDCA7L, CDCA8, CDH1, CDH17, CDH2, CDH23, CDH6, CDHR3, CDIP1, CDIPT, CDK1, CDK10, CDK11A, CDK11B, CDK12, CDK14, CDK15, CDK16, CDK17, CDK19, CDK2AP1, CDK2AP2, CDK3, CDK4,
CDK5R1, CDK5RAP1, CDK5RAP2, CDK5RAP3, CDK6, CDK7, CDKAL1, CDKL1, CDKL3, CDKN1A, CDKN1C, CDKN2C, CDKN3, CDNF, CDON, CDPF1, CDR2, CDR2L, CDS2, CDT1, CDV3, CDYL, CDYL2, CEACAM1, CEACAM21,
CEACAM7, CEBPA, CEBPE, CEBPG, CELF1, CELF2, CELF3, CELF5, CELF6, CEMIP, CEMP1, CENATAC, CEND1, CENPA, CENPB, CENPBD1P, CENPC, CENPE, CENPH, CENPL, CENPO, CENPP, CENPQ, CENPS, CENPS-CORT,
CENPT, CENPU, CENPV, CENPW, CEP112, CEP128, CEP131, CEP135, CEP15, CEP162, CEP164, CEP170B, CEP19, CEP20, CEP290, CEP295NL, CEP44, CEP57, CEP57L1, CEP63, CEP70, CEP76, CEP78, CEP83, CEP85L,
CEP89, CEP95, CERK, CERS2, CERS4, CERS5, CERS6, CERT1, CES3, CES5A, CETN3, CFAP144, CFAP157, CFAP20, CFAP206, CFAP20DC, CFAP210, CFAP221, CFAP263, CFAP298, CFAP298-TCP10L, CFAP300, CFAP410, CFAP43, CFAP46,
CFAP52, CFAP53, CFAP54, CFAP57, CFAP58, CFAP61, CFAP65, CFAP69, CFAP73, CFAP74, CFAP97, CFAP99, CFL1, CFL2, CFLAR, CGB1, CGB2, CGB7, CGGBP1, CGN, CH25H, CHAC1, CHAF1A, CHAF1B, CHAMP1,
CHAT, CHCHD1, CHCHD10, CHCHD2, CHCHD6, CHCT1, CHD1L, CHD2, CHD4, CHD7, CHD8, CHD9, CHDH, CHEK1, CHERP, CHFR, CHGA, CHGB, CHI3L2, CHIC2, CHID1, CHIT1, CHKA, CHKB, CHKB-CPT1B,
CHLSN, CHM, CHML, CHMP1A, CHMP1B, CHMP2A, CHMP3, CHMP4B, CHMP5, CHMP6, CHMP7, CHN1, CHN2, CHORDC1, CHP1, CHPF, CHPT1, CHRD, CHRNA3, CHRNA7, CHRNB1, CHRNB2, CHRNB4, CHST10, CHST11,
CHST12, CHST14, CHST15, CHST3, CHSY1, CHTF18, CHURC1, CHURC1-FNTB, CIAO1, CIAO3, CIAPIN1, CIB1, CIB2, CIB4, CIBAR1, CIC, CIDEB, CILK1, CILP, CIMAP3, CIMIP2C, CIMIP5, CINP, CIP2A, CIRBP,
CIRSR, CISD1, CISD3, CITED1, CITED2, CIZ1, CKAP2, CKAP5, CKLF, CKLF-CMTM1, CKS1B, CKS2, CLASP2, CLASRP, CLBA1, CLCN2, CLCN3, CLCN6, CLCN7, CLDN1, CLDN16, CLDN2, CLDN7, CLDND1, CLDND2,
CLEC12A, CLEC16A, CLIC1, CLINT1, CLIP2, CLIP4, CLK1, CLK2, CLK3, CLK4, CLMB, CLN3, CLN5, CLN6, CLN8, CLOCK, CLP1, CLPB, CLPP, CLPSL2, CLPTM1, CLPTM1L, CLSTN1, CLSTN3, CLTA,
CLTB, CLTC, CLTCL1, CLUH, CLUL1, CLVS1, CMAS, CMBL, CMC1, CMC2, CMIP, CMPK2, CMSS1, CMTM2, CMTM3, CMTM4, CMTM8, CMTR1, CMTR2, CNBD2, CNEP1R1, CNGA1, CNIH1, CNIH2, CNIH3,
CNIH4, CNKSR2, CNN2, CNN3, CNNM2, CNNM4, CNOT10, CNOT11, CNOT12, CNOT2, CNOT6, CNOT8, CNOT9, CNP, CNPPD1, CNPY1, CNPY2, CNR2, CNST, CNTD1, CNTFR, CNTN2, CNTNAP2, CNTNAP5, CNTRL,
COA1, COA3, COA5, COA6, COA7, COA8, COBLL1, COCH, COG1, COG2, COG3, COG5, COG6, COG8, COIL, COL13A1, COL14A1, COL16A1, COL19A1, COL1A1, COL22A1, COL27A1, COL6A1, COL6A2, COL9A1,
COL9A2, COLEC11, COLGALT1, COMMD1, COMMD10, COMMD2, COMMD3, COMMD3-BMI1, COMMD4, COMMD6, COMMD8, COMMD9, COMT, COMTD1, COPA, COPB1, COPB2, COPS2, COPS3, COPS4, COPS5, COPS6, COPS7B, COPS8, COPS9,
COPZ1, COQ10A, COQ10B, COQ2, COQ3, COQ4, COQ5, COQ6, COQ7, COQ8A, COQ8B, COQ9, CORO1B, CORO1C, CORO2A, CORO6, CORO7, CORO7-PAM16, COTL1, COX10, COX16, COX19, COX20, COX4I1, COX5A,
COX5B, COX6A1, COX6B1, COX6C, COX7A2, COX7A2L, COX7B, COX7C, COXFA4L3, CPD, CPEB1, CPEB3, CPED1, CPLANE1, CPLANE2, CPLX1, CPLX2, CPLX3, CPM, CPNE1, CPNE2, CPNE5, CPNE7, CPNE8, CPOX,
CPSF1, CPSF2, CPSF3, CPSF4, CPSF7, CPT1A, CPT2, CPTP, CPVL, CRABP1, CRABP2, CRACD, CRACDL, CRACR2A, CRACR2B, CRAMP1, CRAT, CRBN, CRCP, CREB3, CREB3L2, CREB3L4, CREB5, CREBBP, CREBL2,
CREG1, CRELD1, CREM, CRHR1, CRHR2, CRIP1, CRIPAK, CRIPT, CRK, CRKL, CRLF1, CRLF2, CRLF3, CRNKL1, CRTAP, CRTC3, CRYBG1, CRYBG3, CRYGN, CRYGS, CRYL1, CRYM, CRYZ, CRYZL1, CSDE1,
CSGALNACT1, CSGALNACT2, CSH2, CSHL1, CSK, CSKMT, CSMD3, CSNK1A1, CSNK1D, CSNK1E, CSNK1G2, CSNK2A1, CSNK2A2, CSNK2B, CSPP1, CSRNP2, CSRP1, CST3, CST7, CST9, CSTF1, CSTF3, CSTPP1, CT62, CTBP1,
CTBP2, CTBS, CTC1, CTDNEP1, CTDSP1, CTDSP2, CTDSPL2, CTHRC1, CTNNA1, CTNNA2, CTNNB1, CTNNBIP1, CTNNBL1, CTNND2, CTPS1, CTR9, CTSA, CTSB, CTSC, CTSD, CTSG, CTSH, CTSL, CTSV, CTTN,
CTTNBP2, CTU1, CTU2, CUEDC1, CUEDC2, CUL1, CUL2, CUL3, CUL4A, CUL4B, CUL5, CUL7, CUL9, CUX1, CUX2, CWC15, CWC22, CWC25, CWC27, CWF19L1, CXCL12, CXCL2, CXCL3, CXCR1, CXCR3,
CXCR4, CXCR6, CXorf38, CXorf58, CXorf66, CYB561, CYB561A3, CYB5A, CYB5D2, CYB5R1, CYB5R2, CYB5R3, CYB5R4, CYBC1, CYC1, CYCS, CYFIP2, CYLD, CYP1A1, CYP20A1, CYP21A2, CYP2E1, CYP2J2, CYP2R1, CYP46A1,
CYP4V2, CYP51A1, CYREN, CYRIB, CYTH1, CYTH2, CYTH3, CYTH4, CZIB, D2HGDH, DAAM2, DAB1, DAB2, DAB2IP, DACT1, DACT3, DAD1, DAG1, DAGLB, DALRD3, DAP, DAPK2, DAPK3, DAPL1, DARS2,
DAZAP1, DAZAP2, DBF4, DBF4B, DBI, DBN1, DBNDD1, DBNL, DBP, DBR1, DBT, DBX2, DCAF11, DCAF12, DCAF15, DCAF16, DCAF8, DCAKD, DCBLD1, DCBLD2, DCLK3, DCLRE1B, DCLRE1C, DCN, DCP1A,
DCP1B, DCPH1, DCPS, DCTD, DCTN1, DCTN2, DCTN3, DCTN4, DCTN6, DCTPP1, DCUN1D2, DCUN1D3, DCUN1D4, DCXR, DDA1, DDB1, DDHD1, DDHD2, DDI2, DDIT3, DDOST, DDR1, DDRGK1, DDX1, DDX17,
DDX18, DDX19A, DDX21, DDX23, DDX24, DDX25, DDX27, DDX31, DDX39A, DDX39B, DDX3X, DDX41, DDX46, DDX5, DDX50, DDX51, DDX52, DDX54, DDX55, DDX6, DDX60L, DEAF1, DECR1, DECR2, DEDD,
DEDD2, DEF8, DEGS1, DEGS2, DEK, DELE1, DENND10, DENND11, DENND1B, DENND1C, DENND3, DENND4A, DENND4B, DENND5A, DENND5B, DENND6A, DENND6B, DENR, DEPDC1B, DEPDC5, DERA, DERL1, DERL2, DERL3, DESI1,
DESI2, DET1, DFFA, DGAT1, DGAT2, DGCR2, DGCR6L, DGCR8, DGKA, DGKD, DGKE, DGKG, DGKQ, DGKZ, DGUOK, DHCR24, DHCR7, DHDDS, DHDH, DHFR, DHFR2, DHPS, DHRS1, DHRS12, DHRS13,
DHRS3, DHRS4L2, DHRS7, DHRSX, DHX16, DHX30, DHX33, DHX34, DHX35, DHX36, DHX37, DHX40, DHX57, DHX58, DHX8, DHX9, DIABLO, DIAPH1, DICER1, DIDO1, DIMT1, DIP2A, DIP2B, DIP2C, DIPK1A,
DIPK2A, DIRAS2, DIS3, DIS3L, DIS3L2, DISP2, DISP3, DIXDC1, DKC1, DKK1, DKKL1, DLAT, DLC1, DLD, DLG2, DLG3, DLG4, DLG5, DLGAP3, DLGAP4, DLK2, DLL3, DLL4, DLX1, DLX2,
DLX3, DLX4, DLX6, DMAC2, DMAC2L, DMAP1, DMC1, DMD, DMGDH, DMKN, DMTF1, DMTN, DMWD, DMXL1, DMXL2, DNA2, DNAAF1, DNAAF10, DNAAF19, DNAAF4, DNAAF5, DNAAF8, DNAAF9, DNAH10, DNAH11,
DNAH14, DNAH2, DNAH6, DNAH7, DNAI1, DNAI4, DNAI7, DNAJA1, DNAJA4, DNAJB1, DNAJB11, DNAJB12, DNAJB13, DNAJB5, DNAJB6, DNAJC1, DNAJC10, DNAJC11, DNAJC13, DNAJC16, DNAJC17, DNAJC18, DNAJC19, DNAJC21, DNAJC24,
DNAJC25, DNAJC25-GNG10, DNAJC27, DNAJC30, DNAJC5, DNAJC6, DNAJC7, DNAJC8, DNAL1, DNAL4, DNASE1, DNASE2, DNLZ, DNM1, DNM1L, DNM2, DNM3, DNMBP, DNMT1, DNMT3A, DNMT3B, DNPEP, DNPH1, DNTTIP2, DOC2A,
DOCK10, DOCK2, DOCK3, DOCK4, DOCK6, DOCK7, DOCK9, DOHH, DOK1, DOK2, DOLK, DOLPP1, DOP1B, DOT1L, DPAGT1, DPCD, DPEP1, DPF1, DPF3, DPH1, DPH2, DPH3, DPH5, DPH7, DPM1,
DPM3, DPP10, DPP3, DPP4, DPP7, DPP8, DPP9, DPY19L1, DPY19L4, DPYSL2, DR1, DRAM1, DRAP1, DRAXIN, DRC12, DRC2, DRC4, DRC7, DRC9, DRD5, DRG2, DSCAML1, DSCC1, DSG2, DST,
DSTN, DSTYK, DTD1, DTD2, DTWD1, DTWD2, DTX1, DTX2, DTX3L, DTX4, DUS1L, DUS2, DUS3L, DUS4L, DUSP1, DUSP10, DUSP11, DUSP13B, DUSP15, DUSP16, DUSP18, DUSP19, DUSP2, DUSP22, DUSP23,
DUSP3, DUSP6, DUSP8, DUSP9, DUT, DVL1, DVL2, DVL3, DXO, DYDC1, DYDC2, DYNC1I1, DYNC1I2, DYNC1LI1, DYNC1LI2, DYNC2H1, DYNC2I1, DYNC2I2, DYNC2LI1, DYNLL1, DYNLL2, DYNLRB1, DYNLT2, DYNLT2B, DYNLT4,
DYRK1A, DYRK2, DYRK3, DYRK4, DYSF, DZANK1, DZIP1, DZIP3, E2F1, E2F2, E2F4, E2F6, E2F7, E2F8, E4F1, EAF2, EAPP, EARS2, EBAG9, EBF1, EBF2, EBF4, EBNA1BP2, EBPL, ECD,
ECE1, ECE2, ECEL1, ECHDC1, ECHDC2, ECHS1, ECI2, ECPAS, ECSIT, EDARADD, EDC3, EDC4, EDEM1, EDEM2, EDEM3, EDF1, EDN1, EDRF1, EEA1, EED, EEF1A1, EEF1A2, EEF1AKMT2, EEF1AKMT4, EEF1AKMT4-ECE2,
EEF1D, EEF1E1, EEF1E1-BLOC1S5, EEF2, EEF2K, EEFSEC, EEIG1, EEIG2, EEPD1, EFCAB11, EFCAB13, EFCAB14, EFCAB6, EFCAB7, EFEMP1, EFEMP2, EFHB, EFHC1, EFHC2, EFHD1, EFHD2, EFL1, EFNA1, EFNA3, EFNA4,
EFNA5, EFNB1, EFNB2, EFNB3, EFTUD2, EGLN2, EGLN3, EGR1, EGR3, EGR4, EHBP1L1, EHD1, EHD2, EHD3, EHD4, EHMT1, EHMT2, EI24, EID2, EID2B, EIF1, EIF1AD, EIF1AY, EIF1B, EIF2A,
EIF2AK1, EIF2AK4, EIF2B1, EIF2B2, EIF2B3, EIF2B4, EIF2B5, EIF2D, EIF2S1, EIF2S2, EIF2S3, EIF3A, EIF3D, EIF3E, EIF3F, EIF3G, EIF3H, EIF3I, EIF3J, EIF3K, EIF3L, EIF3M, EIF4A1, EIF4E1B, EIF4E2,
EIF4E3, EIF4ENIF1, EIF4G1, EIF4G2, EIF4G3, EIF4H, EIF5, EIF5A, EIPR1, ELAC1, ELAPOR1, ELAPOR2, ELAVL1, ELAVL3, ELAVL4, ELF1, ELF2, ELF3, ELF4, ELL, ELL3, ELMO1, ELMOD1, ELMOD3, ELN,
ELOA, ELOB, ELOF1, ELOVL1, ELOVL2, ELOVL3, ELOVL4, ELOVL7, ELP1, ELP2, ELP3, ELP4, ELP5, ELP6, EMC1, EMC10, EMC2, EMC3, EMC4, EMC6, EMC7, EMC8, EME1, EME2, EMG1,
EMID1, EML1, EML2, EML3, EML4, EML5, EML6, EMP3, EMSY, EMX1, ENAH, ENC1, ENDOD1, ENDOU, ENDOV, ENGASE, ENHO, ENKD1, ENKUR, ENO1, ENO2, ENO4, ENOPH1, ENOSF1, ENOX2,
ENPP3, ENTPD2, ENTPD5, ENTPD8, ENTR1, ENTREP3, ENY2, EOGT, EOLA2, EP300, EP400, EP400P1, EPB41, EPB41L1, EPB41L4B, EPB41L5, EPC1, EPDR1, EPG5, EPHA1, EPHA10, EPHA3, EPHA4, EPHA5, EPHB1,
EPHB6, EPHX1, EPHX4, EPM2AIP1, EPN1, EPN2, EPOR, EPS15, EPS15L1, EPS8, EPS8L1, EPS8L2, ERAL1, ERAP1, ERAP2, ERBB2, ERBIN, ERC1, ERCC1, ERCC2, ERCC4, ERCC8, ERF, ERG28, ERGIC1,
ERGIC3, ERI2, ERI3, ERICH6, ERLEC1, ERLIN1, ERLIN2, ERLN, ERMARD, ERMN, ERMP1, ERN1, ERO1A, ERP44, ERRFI1, ERV3-1, ERVK3-1, ESAM, ESCO1, ESCO2, ESF1, ESPL1, ESPN, ESPNL, ESR2,
ESS2, ESYT1, ESYT2, ETF1, ETFA, ETFB, ETFDH, ETFRF1, ETHE1, ETNK1, ETNK2, ETNPPL, ETS1, ETV2, ETV5, ETV6, EVA1B, EVA1C, EVI5, EVI5L, EVL, EWSR1, EXD1, EXD2, EXD3,
EXO1, EXO5, EXOC2, EXOC3, EXOC4, EXOC6B, EXOC7, EXOG, EXOSC2, EXOSC3, EXOSC4, EXOSC7, EXOSC8, EXOSC9, EXPH5, EXT1, EXT2, EXTL2, EXTL3, EYA3, EYA4, EZH1, EZH2, EZR, F12,
F13A1, F3, F5, F8, FA2H, FAABTP, FAAH, FAAP20, FAAP24, FABP5, FADS1, FADS2, FADS3, FAF1, FAF2, FAHD1, FAHD2A, FAHD2B, FAM107B, FAM110A, FAM111A, FAM111B, FAM114A2, FAM117A, FAM124A,
FAM131A, FAM131C, FAM133B, FAM13A, FAM13B, FAM13C, FAM149B1, FAM151B, FAM156A, FAM162A, FAM167A, FAM168A, FAM168B, FAM169A, FAM171A1, FAM171A2, FAM171B, FAM174B, FAM174C, FAM177A1, FAM182B, FAM184A, FAM185A, FAM187A, FAM193A,
FAM199X, FAM204A, FAM20C, FAM216A, FAM219A, FAM219B, FAM220A, FAM221A, FAM221B, FAM222A, FAM222B, FAM227B, FAM228B, FAM234A, FAM234B, FAM241B, FAM24B, FAM32A, FAM3C, FAM43A, FAM47E, FAM50B, FAM53A, FAM53B, FAM53C,
FAM76B, FAM78A, FAM81A, FAM86C1P, FAM89A, FAM89B, FAM8A1, FAM91A1, FAN1, FANCC, FANCD2, FANCE, FANCM, FARP1, FARP2, FARSA, FARSB, FAS, FASN, FASTK, FASTKD1, FASTKD2, FASTKD3, FASTKD4, FASTKD5,
FAU, FBF1, FBH1, FBL, FBLIM1, FBLN5, FBLN7, FBRSL1, FBXL12, FBXL13, FBXL15, FBXL16, FBXL17, FBXL18, FBXL2, FBXL20, FBXL3, FBXL4, FBXL5, FBXL6, FBXL8, FBXL9P, FBXO10, FBXO15, FBXO16,
FBXO2, FBXO21, FBXO22, FBXO24, FBXO25, FBXO28, FBXO30, FBXO31, FBXO32, FBXO34, FBXO36, FBXO38, FBXO4, FBXO41, FBXO43, FBXO44, FBXO45, FBXO46, FBXO48, FBXO5, FBXO8, FBXW2, FBXW7, FBXW8, FBXW9,
FCGRT, FCHO1, FCHO2, FCHSD2, FCRL3, FCRL6, FCRLB, FCSK, FDFT1, FDPS, FDX2, FECH, FEM1B, FEN1, FER, FERMT1, FERMT3, FFAR3, FGD4, FGD6, FGF7, FGF8, FGF9, FGFBP2, FGFBP3,
FGFR1, FGFR1OP2, FGFR2, FGFR4, FGL2, FH, FHAD1, FHIP1A, FHIP2A, FHIT, FHL2, FHL3, FHOD1, FIBP, FICD, FIGNL1, FILIP1L, FIMP1, FIP1L1, FIRRM, FIS1, FITM2, FJX1, FKBP10, FKBP11,
FKBP15, FKBP1A, FKBP1B, FKBP3, FKBP4, FKBP7, FKBP8, FKBPL, FKRP, FKSG49, FKTN, FLAD1, FLCN, FLII, FLNA, FLNB, FLOT2, FLRT3, FLT3, FLT3LG, FLT4, FLYWCH1, FLYWCH2, FMC1, FMN1,
FMNL1, FMNL3, FMO4, FMO5, FNDC1, FNDC11, FNDC3A, FNDC4, FNDC5, FNIP1, FNIP2, FNTA, FOLR3, FOS, FOSB, FOSL2, FOXB2, FOXD1, FOXJ2, FOXJ3, FOXK1, FOXK2, FOXM1, FOXN2, FOXN3,
FOXN4, FOXO3, FOXO4, FOXO6, FOXP1, FOXP2, FOXRED1, FOXRED2, FPGS, FPGT, FRA10AC1, FREM2, FRG1, FRMD3, FRMD4B, FRMD6, FRMD8, FRMPD1, FRRS1, FRS2, FRS3, FRY, FRYL, FSAF1, FSCN1,
FSD1, FSD1L, FSIP1, FST, FSTL1, FSTL3, FTCD, FTCDNL1, FTH1, FTSJ1, FUBP1, FUBP3, FUCA1, FUNDC2, FUOM, FUS, FUT4, FXN, FXR1, FXR2, FXYD2, FXYD5, FXYD6, FXYD7, FYN,
FYRD1, FYTTD1, FZD1, FZD10, FZD5, FZD6, FZD9, FZR1, G2E3, G3BP1, G3BP2, G6PC3, G6PD, GAB3, GABARAP, GABARAPL2, GABPB2, GABRR1, GAD1, GADD45G, GADD45GIP1, GADL1, GAK, GAL3ST3, GALC,
GALE, GALK2, GALNT1, GALNT10, GALNT11, GALNT12, GALNT18, GALNT2, GALNT3, GALNT4, GALNT5, GALNT6, GALNT8, GALT, GAMT, GANAB, GANC, GAPDH, GAR1, GAREM2, GARIN5A, GARNL3, GARRE1, GARS1, GAS1,
GAS2, GAS7, GATA2, GATA3, GATAD1, GATAD2A, GATAD2B, GATB, GATC, GATM, GBA1, GBA2, GBGT1, GBX1, GCA, GCAT, GCC1, GCC2, GCDH, GCFC2, GCH1, GCLC, GCLM, GCN1, GCSAML,
GCSH, GDAP1, GDE1, GDF5, GDI1, GDI2, GDNF, GDPD1, GDPD5, GDPGP1, GEM, GEMIN2, GEMIN5, GEMIN6, GEMIN7, GET1, GET3, GET4, GFAP, GFI1B, GFM1, GFM2, GFOD1, GFPT1, GFRA2,
GFRA3, GFUS, GGA1, GGA2, GGA3, GGACT, GGCT, GGH, GGN, GGNBP2, GGPS1, GGT1, GGT7, GH1, GH2, GHITM, GHRHR, GID4, GID8, GIGYF2, GIMAP1, GIMAP1-GIMAP5, GIMAP5, GIN1, GINM1,
GINS2, GINS4, GIPC1, GIPC2, GIT1, GIT2, GJA9, GJB6, GJC1, GK, GK5, GLA, GLB1, GLB1L3, GLCE, GLDC, GLE1, GLI1, GLI2, GLI4, GLIPR1L2, GLIPR2, GLIS2, GLIS3, GLMP,
GLO1, GLRA1, GLRX, GLRX5, GLS2, GLT8D1, GLT8D2, GLTP, GLUD1, GLUL, GMEB1, GMEB2, GMFB, GMFG, GMNC, GMNN, GMPPA, GMPS, GNA13, GNA15, GNAI2, GNAI3, GNAL, GNAS, GNAT1,
GNB1L, GNB2, GNB4, GNB5, GNE, GNG2, GNG4, GNG5, GNGT2, GNL3, GNL3L, GNPAT, GNPDA1, GNPDA2, GNPNAT1, GNPTAB, GNPTG, GNS, GOLGA1, GOLGA3, GOLGA4, GOLGA5, GOLGA7B, GOLGA8A, GOLGA8B
